# SCML4 (Scm polycomb group protein like 4)

Organism: Homo sapiens
Source: ChEA3 tissue library, urinary
Content: genes co-expressed with the factor in samples of this tissue

Co-expressed genes (300):
PYHIN1 TIGIT SLAMF6 MS4A2 LRRC25 ITK CRTAM GIMAP2 RHOH CD2 KLRK1 SNX20 RGS13 MEI1 FYB1 CLEC2D CD3G CD247 GBP4 CTSW CD37 CLEC9A IKZF3 RPS23P8 CTLA4
WAS ANKRD44 FCRL6 CD8A GRAP2 ACAP1 RNF125 LAX1 TPSB2 GZMK RP11-43D4.2 EOMES MS4A7 IPCEF1 HVCN1 TRAF3IP3 PTPN7 IGSF6 CCL5 CD84 CD8B KLHL6 PIK3CG TPSAB1 BTBD7P1
GZMA KLRG1 CD3E CXCR6 TRAC TAGAP TRBC1 MYO1G TRBC2 CASP8 SHC1P2 IGLC1 MTND6P4 CD4 NR4A2 TLR10 GMFG APOBEC3D SIRPG GPR18 THEMIS CYTIP CLECL1 BCL11B EVI2B
GIMAP5 ADCYAP1 CTB-159G17.3 CCR5 PLEK SAMD3 AC008759.1 SIT1 RP11-40C6.2 CCL4 CD180 ARHGAP30 SH2D1A IL16 XCL2 FCGR1BP FASLG P2RY13 IGHG3 RCSD1 CXCR3 CTA-276O3.4 RP11-277P12.6 RP11-425L10.1 CCL4L2
CD3D TBX21 IFNG LY9 CD52 RP11-12M9.3 GIMAP1 AL645728.1 CXCR4 RP5-1174J21.1 CTC-398G3.1 AC092933.3 CX3CR1 TNFRSF17 HCST TENT4B CD40LG TRGC2 ARHGAP9 TLR7 MTND6P3 BTK ZBP1 CXCL13 NKG7
CARINH MTND4P24 SNRPFP1 MAS1 BBIP1 RP11-478C6.4 ARHGAP25 TESPA1 BTBD19 RP11-563H6.1 FCRL3 ACKR1 ZNF396 MTCO1P24 CPNE5 EIF1P3 RGS1 FCMR BTN3A1 CD79A NME7 EVI2A RP5-1099D15.1 CD28 AC007347.1
AC073657.1 IGHG4 AC008065.1 JAK3 KLRF1 PTAFR MAP4K1 CD69 ELMO1 MOBP RPL7P9 RGS2 NCKAP1L PPIAL4E ZNF331 CTC-281F24.3 IGHGP IL2RB RP11-328L11.1 RUNX3 HCLS1 IGLC2 RP11-345J4.6 RPL7P2 LAIR1
RPL34P34 DCD RP11-174N3.4 PAX5 LTB MTND4LP1 VAV1 RP5-1052M9.1 MTND4P13 RIPOR2 RP11-67P15.1 HMGB1P22 CTD-2184D3.1 COX7CP1 TIPE2 CD200R1 MTCO2P2 CCL8 LRRC74B MS4A6A PLA2G2D CCDC74BP1 HDC RPL35AP4 IGLC7
MYO1F IL2RG RP11-234N17.1 FGR RP11-36C20.1 LCP2 CREBRF SIGLEC7 BTN3A2 AC005786.3 CD226 GAB3 CTC-505O3.1 SPN RPS20P14 XCL1 ALOX5AP IRF8 MTND1P23 GGTA1P RPL32P14 FGFBP2 FOXL2NB GLCCI1 MTCO1P3
RP11-162A23.5 RPL41P2 IKZF1 AOAH RP11-253E3.1 TRBV3-1 BIN2 RTN3P1 GZMM BCL2A1 RP4-717I23.2 RP11-302F12.1 CH17-60O17.11 IGHVII-44-2D RP11-655G22.2 CYTH4 SLC6A20 AP001052.1 AC092066.6 AC009961.5 ARHGAP15 RNF115 PIM2 CD48 PRF1
PTPRCAP RP11-771F20.1 CYCSP45 RP11-404E12.1 ATXN7 RAB4B FCER1G SLC9A9 BTF3P14 STK17B ROBO2P1 GIMAP7 RPL18AP3 CD53 ZC3H12D RP11-583F2.1 ITGAL AC025750.5 HLA-DPB1 RP11-692N5.2 LILRA2 TATDN2P1 HLA-DOA HYKK POU2F2
RPL10P3 AL691477.1 TIMM8BP2 ATP5MGL RP11-24C14.1 ST8SIA4 RPS13P2 CPA3 AC019084.7 ZNF683 FAM30B IL23R CCDC141 MS4A4A NFATC2 ARL2BPP6 FBXO40 GPSM3 SYNE3 SP140L CH17-8C20.5 PAG1 CTD-2320J21.1 AC073065.3 INPP5B
